TTI1
Homo sapiens, Harmonizome dataset Pathway Commons Protein-Protein Interactions

TELO2 interacting protein 1.  (NCBI Entrez Gene Database, 9675)

Link: http://www.ncbi.nlm.nih.gov/gene/9675
Set type: interacting protein
Association: protein-protein associations from low-throughput or high-throughput protein-protein interaction data
Measurement: association by data aggregation

Genes (684):
ABI1, ABR, ACAP2, ACSF2, ACSL1, ACSL3, ACSL4, ADRM1, AFG3L2, AGK, AGPS, AIFM1, AKAP8L, ALDH3A2, ANAPC7, ANKFY1, ANXA6, ANXA9, AP1S1, AP2A1, AP2A2, AP2B1, AP2M1, AP3B1, AP3D1,
AP3M1, AP3S1, APMAP, APPL2, ARAF, ARAP3, ARCN1, ARF6, ARFGEF1, ARFGEF2, ARFRP1, ARHGAP1, ARHGAP17, ARHGAP18, ARHGAP8, ARHGEF1, ARHGEF10L, ARHGEF2, ARHGEF26, ARL15, ARL2, ARL5A, ARL6IP1, ARL8B, ATAD3A,
ATAD3B, ATG3, ATM, ATP1A1, ATP1B3, ATP2A2, ATP2B4, ATP5F1A, ATP5F1B, ATP5F1C, ATP5PB, ATP5PO, ATP6V0C, ATP6V1A, ATP6V1B2, ATP6V1C2, ATP6V1D, ATP6V1E1, ATP6V1H, ATR, AUP1, B3GNT1, BAIAP2, BCAP31, BIN1,
BLOC1S1, BLOC1S2, BLOC1S4, BNIP1, CAB39, CAD, CALM1, CALR, CANX, CAPRIN1, CASK, CCNC, CDC23, CDC42, CDC42BPB, CDC42BPG, CDC42SE2, CDIPT, CDK1, CDK11A, CDK19, CDK5, CERS1, CHEK1, CHMP6,
CHP1, CIB1, CIP2A, CISD2, CKAP5, CLASP2, CLCC1, CLCN7, CLN5, CLPB, CLPTM1, CLPX, CLTA, COG3, COG4, COG5, COMT, COPA, COPB1, COPB2, COPE, COPG1, COPZ1, CPLX1, CSNK1D,
CSNK2A2, CSTF1, CTSA, CUX1, CYB5R3, CYP51A1, DCTN2, DDB1, DDOST, DDX20, DGKQ, DHCR7, DHRS7, DHRS7B, DIAPH1, DNAJA1, DNAJA2, DNAJB1, DNAJB12, DNM1L, DOCK1, DOCK5, DOP1B, DPM1, DTNBP1,
DUSP3, DYNC1H1, DYNC1I2, DYNC1LI1, DYNC1LI2, DYNLL1, DYNLRB1, ECSIT, EEF2, EGFR, EHD1, EHD4, EIF4A3, ELMO3, EMD, EPB41L2, EPB41L5, EPHB2, EPHX1, ERBB3, ERBIN, ERGIC1, ERGIC2, ERLIN2, ESYT1,
ESYT2, EXOC1, EXOC2, EXOC3, EXOC4, EXOC5, EXOC6, EXOC7, EXOC8, EXPH5, FAF2, FANCD2, FAR1, FBXO6, FBXO9, FDFT1, FERMT1, FGD3, FGD4, FIG4, FLII, FNBP1L, GADD45GIP1, GALC, GAPVD1,
GBA1, GBF1, GCN1, GDI2, GDPD1, GLUD1, GM2A, GNA11, GNAQ, GNPAT, GOLGA2, GOLGA7, GOLIM4, GOLPH3, GOLPH3L, GOLT1B, GOPC, GOSR1, GOSR2, GPAT4, GPRC5A, GRTP1, GSK3B, GTPBP1, HACD3,
HADHA, HAUS1, HAUS3, HAX1, HEATR1, HECTD1, HGS, HIP1, HIP1R, HLA-B, HLA-C, HM13, HOOK1, HOOK2, HSD17B12, HSP90AB1, HSPA1B, HSPA4, HSPA8, HSPD1, HTT, HUWE1, ILK, IPO7, IPO8,
IRF9, IST1, ITPK1, JAK1, KHDRBS1, KIF11, KIF5B, KLC1, KLC2, KLC4, KLHDC2, KNTC1, KPNA2, LAMP1, LAMP2, LAMTOR3, LANCL1, LEMD3, LETM1, LIN7C, LMAN2, LMBR1, LPCAT1, LRBA, LRPPRC,
LRRC59, LSG1, LYN, MAD2L1, MAGOH, MAP1S, MAP2K2, MAP2K3, MAP2K4, MAPK1, MAPK13, MAPK14, MAPK3, MAPK8, MAPKAPK2, MCM2, MDN1, MED12, MED13, MED13L, MED14, MED15, MED16, MED17, MED20,
MED23, MED24, MED25, MED26, MED27, MED29, MED4, MED8, MED9, MOB1B, MOGS, MON2, MOSPD2, MTDH, MTOR, MTX1, MVB12A, MVP, MYO6, MYOF, NAAA, NAGLU, NAPA, NAPG, NCAPG,
NCLN, NCSTN, NDUFS2, NDUFS3, NEDD1, NEK6, NEK9, NEU1, NF1, NF2, NIBAN2, NIPSNAP1, NKIRAS2, NLRX1, NOMO1, NOP58, NRAS, NSDHL, NSF, NUDC, NUP205, NUP210, NUP50, NUP93, OSBP,
OSBPL11, OSBPL3, OSBPL8, OXSR1, PACSIN2, PCTP, PCYOX1, PDCD4, PDS5A, PDS5B, PDZD8, PGAM5, PGRMC1, PGRMC2, PHGDH, PHLDA2, PHLDA3, PICK1, PIH1D1, PIK3R1, PIK3R4, PIKFYVE, PITPNA, PITPNM1, PLA2G4A,
PLEK2, PLEKHA1, PLEKHF2, PLIN3, PMF1, POLR2A, POLR2B, POLR2E, PPM1B, PPP1CA, PPP2R1B, PPP2R2A, PPP6C, PPT1, PRKAA1, PRKAB1, PRKAG1, PRKAR2A, PRKDC, PSAP, PSEN1, PSMC6, PSME4, PTGES2, PTK2,
PTK2B, PTOV1, PTP4A1, PTP4A3, PTPN1, PTPN6, PTPN9, PYCR2, RAB11A, RAB13, RAB14, RAB18, RAB1A, RAB1B, RAB20, RAB21, RAB25, RAB2A, RAB35, RAB3GAP2, RAB43, RAB4A, RAB5A, RAB5B, RAB5C,
RAB6A, RAB7A, RAB8A, RAB9A, RABL2A, RAC1, RAD23B, RAI14, RALA, RALB, RANBP1, RANGAP1, RAP1A, RAP1GDS1, RAP2B, RB1, RBM8A, RBX1, RDH11, RDH13, REPS1, RFC3, RHEB, RHOA, RHOF,
RHOG, RHOT1, RHOT2, RIC8A, RICTOR, RIN1, RINT1, RMND1, ROCK1, RPAP3, RPL14, RPL3, RPN1, RPS27A, RPS6KA1, RPS6KA3, RPS6KA4, RPS6KA5, RPTOR, RRAS, RRAS2, RSU1, RTN4, RUFY1, RUVBL1,
RUVBL2, SACM1L, SCAMP1, SCAMP2, SCAMP3, SCAMP4, SCARB2, SCCPDH, SCFD1, SCFD2, SCO2, SCYL1, SDF4, SEC22B, SEC31A, SEC61A1, SEC61B, SEC61G, SEL1L, SELENBP1, SEPTIN10, SEPTIN11, SEPTIN2, SEPTIN7, SEPTIN8,
SEPTIN9, SFT2D2, SGK3, SH2D3A, SH3BP1, SH3GL2, SH3GLB1, SH3GLB2, SHD, SIGMAR1, SKP1, SLC25A3, SLC25A5, SLC30A9, SLC3A2, SLC7A5, SMAD2, SMAD4, SMC1A, SMC3, SMC4, SMG1, SMG8, SMG9, SNAP23,
SNAP29, SNAPIN, SNF8, SNTB2, SNX1, SNX12, SNX13, SNX14, SNX15, SNX17, SNX2, SNX27, SNX3, SNX4, SNX5, SNX6, SNX7, SNX8, SNX9, SPAG5, SPC25, SPTLC1, SPTLC2, SRP68, SRP72,
SRPRB, STAM, STARD7, STAT1, STAT3, STAT5A, STAT5B, STAT6, STEAP3, STK38, STK39, STOML2, STT3A, STT3B, STX12, STX17, STX18, STX3, STX4, STX5, STX7, STXBP2, STXBP3, SUCLA2, SYK,
SYNJ2BP, TAGLN2, TAOK1, TAOK3, TAP1, TAP2, TBC1D1, TBC1D10B, TBC1D15, TBC1D17, TBC1D4, TBC1D9B, TBCD, TELO2, TFRC, TGFBRAP1, TIMM50, TJP2, TLN1, TM9SF1, TM9SF4, TMED1, TMED9, TMEM161A, TMX1,
TNFAIP8, TNK1, TNPO1, TOMM70, TOR1AIP1, TRAFD1, TRAP1, TRAPPC3, TRAPPC4, TRAPPC5, TRIM28, TRIP13, TRRAP, TSC1, TSC22D1, TSG101, TTC19, TTI2, TUBA1A, TUBA1B, TUBA1C, TUBB4B, TUBGCP2, TUFM, TXLNA,
UBC, UBE3C, UNC45A, UNC93B1, UPF1, UPF2, URGCP, URI1, USE1, USO1, USP9X, VAC14, VAMP3, VAPA, VAPB, VASP, VAT1, VCP, VPS11, VPS16, VPS18, VPS25, VPS26A, VPS28, VPS29,
VPS33A, VPS33B, VPS35, VPS36, VPS37B, VPS39, VPS45, VPS51, VPS52, VRK1, VTA1, WASH2P, WASHC4, WASHC5, WDFY1, WDFY3, WLS, WRNIP1, XPO1, XPO4, XPO5, XPO7, XPOT, YIF1A, YKT6,
YME1L1, YWHAB, YWHAE, YWHAG, YWHAQ, YWHAZ, ZFPL1, ZW10, ZWILCH
